Organism: Gallus gallus
Source: Gene Ontology annotations
Aspect: biological process
Evidence codes: IEA electronic annotation

Genes annotated directly (3):
- LHCGR (luteinizing hormone/choriogonadotropin receptor): involved in, IEA
- SLC5A5 (solute carrier family 5 member 5): involved in, IEA
- WT1 (Wilms tumor 1): involved in, IEA

Further genes annotated to more specific terms (2):
FSHR, NOTCH1

GO term: cellular response to gonadotropin stimulus
Any process that results in a change in state or activity of a cell (in terms of movement, secretion, enzyme production, gene expression, etc.) as a result of a gonadotropin stimulus.
Identifier: GO:0071371
Synonyms: cellular response to gonadotrophin stimulus
Parent terms: is a cellular response to hormone stimulus; is a response to gonadotropin
Child terms with annotated genes: cellular response to follicle-stimulating hormone stimulus (2); cellular response to luteinizing hormone stimulus (1)
